# Scheie syndrome ORPHA:93474

Organism: Homo sapiens
Source: Enrichr library Orphanet Augmented 2021
Set type: genes associated with a disease
Resource: http://www.orphadata.org/

Genes (101):
- SLC75A1 (solute carrier family 75 member 1)
- DGKQ (diacylglycerol kinase theta)
- CFAP410 (cilia and flagella associated protein 410)
- FHIP2B (FHF complex subunit HOOK interacting protein 2B)
- PFKL (phosphofructokinase, liver type)
- PCNX3 (pecanex 3)
- SUN2 (Sad1 and UNC84 domain containing 2)
- RFNG (RFNG O-fucosylpeptide 3-beta-N-acetylglucosaminyltransferase)
- MAPK8IP3 (mitogen-activated protein kinase 8 interacting protein 3)
- SGSM2 (small G protein signaling modulator 2)
- TUBGCP6 (tubulin gamma complex component 6)
- EML3 (EMAP like 3)
- TP53I13 (tumor protein p53 inducible protein 13)
- GAA (alpha glucosidase)
- MAN1B1 (mannosidase alpha class 1B member 1)
- CSNK1D (casein kinase 1 delta)
- CIC (capicua transcriptional repressor)
- SDF4 (stromal cell derived factor 4)
- D2HGDH (D-2-hydroxyglutarate dehydrogenase)
- WDR81 (WD repeat domain 81)
- MAN2B2 (mannosidase alpha class 2B member 2)
- PNPLA6 (patatin like domain 6, lysophospholipase)
- ARRDC1 (arrestin domain containing 1)
- GNB2 (G protein subunit beta 2)
- TMEM175 (transmembrane protein 175)
- ANAPC2 (anaphase promoting complex subunit 2)
- ZMIZ2 (zinc finger MIZ-type containing 2)
- PIGQ (phosphatidylinositol glycan anchor biosynthesis class Q)
- GAK (cyclin G associated kinase)
- TSC22D4 (TSC22 domain family member 4)
- PCED1A (PC-esterase domain containing 1A)
- NAGLU (N-acetyl-alpha-glucosaminidase)
- SLC26A1 (solute carrier family 26 member 1)
- MAN2C1 (mannosidase alpha class 2C member 1)
- FLYWCH1 (FLYWCH-type zinc finger 1)
- TNK2 (tyrosine kinase non receptor 2)
- SELENOO (selenoprotein O)
- TMEM259 (transmembrane protein 259)
- SSBP4 (single stranded DNA binding protein 4)
- IDUA (alpha-L-iduronidase)
- PPP1R12C (protein phosphatase 1 regulatory subunit 12C)
- ZFTRAF1 (zinc finger TRAF-type and ring finger containing 1)
- KIFC2 (kinesin family member C2)
- BTBD2 (BTB domain containing 2)
- ABHD17A (abhydrolase domain containing 17A, depalmitoylase)
- RNPEPL1 (arginyl aminopeptidase like 1)
- TBC1D17 (TBC1 domain family member 17)
- DPP7 (dipeptidyl peptidase 7)
- ZDHHC8 (zDHHC palmitoyltransferase 8)
- LRCH4 (leucine rich repeats and calponin homology domain containing 4)
- CAMTA2 (calmodulin binding transcription activator 2)
- SH3GL1P3 (SH3 domain containing GRB2 like 1, endophilin A2 pseudogene 3)
- FAAP100 (FA core complex associated protein 100)
- TSC2 (TSC complex subunit 2)
- ARSA (arylsulfatase A)
- RHOT2 (ras homolog family member T2)
- ADCK5 (aarF domain containing kinase 5)
- SPPL2B (signal peptide peptidase like 2B)
- TESK1 (testis associated actin remodelling kinase 1)
- SAP25 (Sin3A associated protein 25)
- ATP13A1 (ATPase 13A1)
- HDAC10 (histone deacetylase 10)
- FASTK (Fas activated serine/threonine kinase)
- SH2B1 (SH2B adaptor protein 1)
- SLC38A10 (solute carrier family 38 member 10)
- REXO1 (RNA exonuclease 1 homolog)
- SCNN1D (sodium channel epithelial 1 subunit delta)
- ABCA2 (ATP binding cassette subfamily A member 2)
- MIB2 (MIB E3 ubiquitin protein ligase 2)
- FBXW5 (F-box and WD repeat domain containing 5)
- LMF1 (lipase maturation factor 1)
- TAF1C (TATA-box binding protein associated factor, RNA polymerase I subunit C)
- MROH1 (maestro heat like repeat family member 1)
- GLI4 (GLI family zinc finger 4)
- LMF2 (lipase maturation factor 2)
- VPS9D1 (VPS9 domain containing 1)
- CCDC154 (coiled-coil domain containing 154)
- CLCN7 (Cl-/H+ antiporter 7)
- MED15 (mediator complex subunit 15)
- ACAP3 (ArfGAP with coiled-coil, ankyrin repeat and PH domains 3)
- ZNF865 (zinc finger protein 865)
- ATG2A (autophagy related 2A)
- PIP5K1C (phosphatidylinositol-4-phosphate 5-kinase type 1 gamma)
- ABHD16B (abhydrolase domain containing 16B)
- MXD4 (MAX dimerization protein 4)
- PARP10 (poly(ADP-ribose) polymerase family member 10)
- PNPLA2 (patatin like domain 2, triacylglycerol lipase)
- LENG8 (leukocyte receptor cluster member 8)
- FBRS (fibrosin)
- ARHGEF1 (Rho guanine nucleotide exchange factor 1)
- ZC3H3 (zinc finger CCCH-type containing 3)
- LZTR1 (leucine zipper like post translational regulator 1)
- SLC39A13 (solute carrier family 39 member 13)
- PNPLA7 (patatin like domain 7, lysophospholipase)
- TYK2 (tyrosine kinase 2)
- OGFR (opioid growth factor receptor)
- SBNO2 (strawberry notch homolog 2)
- NPEPL1 (aminopeptidase like 1)
- NOXA1 (NADPH oxidase activator 1)
- TEPSIN (TEPSIN adaptor related protein complex 4 accessory protein)
- CHPF2 (chondroitin polymerizing factor 2)
